ZNF776 (zinc finger protein 776)
Homo sapiens, ChEA3 tissue library, upper GI

Content: genes co-expressed with the factor in samples of this tissue

Co-expressed genes (300):
SYT16, CBX3P3, SAP25, RPL10P15, RPS4XP21, RP11-778D9.4, GRIK1, RP11-471B18.1, RP11-520B13.8, SNX18P8, LY6G6D, RP11-809N8.5, TTLL7, MTCO2P11, OR2T32P, OR2T33, RP11-12N13.1, RP11-115M14.1, TUBB8P6, RP11-203I2.2, TMEM132D, RP11-51L5.2, KCTD4, C17orf107, MGARP,
MEMO1P1, RP1-146I3.1, BRIP1, UBE3B, CCK, RP11-174O3.3, ATP6V1E2, CATSPERT, RP11-361M10.3, RP11-42D20.1, C11orf87, RP4-633I8.3, TXNP3, RETREG1, NCAPG2, RP11-115L11.1, IQCJ, RP11-190G13.4, SETP20, RP4-700A9.1, FREM3, RPL21P38, MEP1B, FRS3, RP11-307O1.1,
DNM1P46, FKBP1B, RPL30P14, SYNE1, CHRM3, CADM2, AP000619.5, QTRT1, RAB5CP1, USP3, GPR37, RP11-83A24.1, PPP1R12A, RPL7P60, TRIM63, KALRN, RP11-277B15.1, GJC2, PPCDC, HNRNPA1P21, TRHDE, GNG8, AC104308.2, RP11-429A20.2, RP11-173M1.5,
RP4-612C19.1, CTC-559E9.13, WNT16, SMAD4, ZNF391, GPC5, RHOJ, FYN, MAPK10, GBX2, MERTK, TEX29, RP11-296O14.2, RASL10B, KCNK10, USP45, AC020983.5, TH, PPARG, DOP1A, CNTN3, IL2RA, SPRY2, AL022397.1, LHCGR,
SPRED3, RPL10P5, PCDHAC1, AC002310.17, PLSCR5, TMEM216, RP11-416L21.1, ARNT2, AC096664.1, RP11-758I14.3, CABP4, NALF1, RP11-1267H10.4, SMAP1, AMHR2, RGS17, DPEP1, ENTPD4, KCNQ3, RP11-299L17.1, KHDRBS3, SP6, CLIP3, TRIM60P16, RBM18,
CRIPT, RPL36AP26, RP11-681N23.1, RP11-55K22.2, TAS2R14, CT62, RP11-278L15.6, AL358852.1, SULT1C5P, PON1, ABCC8, KCNH6, UCP3, LRIG3, CTR9, BTF3L4, AL513412.1, RPL13P6, DEPTOR, RPS3AP34, CFL1P5, RPS12P23, AURKC, UNC5D, CHP2,
BMS1P11, ZMYND12, PDZD9, ADGRL3, FAXC, RPL12P26, PDS5B, PPP1R21, RP5-1063M23.3, KLHL1, PHF3, SPACDR, RP11-216N21.2, RPL3P1, SERTAD1, SAFB2, ZNF816-ZNF321P, SEZ6L, NUFIP1, RPL23AP77, ETF1P2, STARD5, QNG1, FNDC3A, NGDN,
CTC-458A3.1, HAL, NACA2, LRRC20, PRDM11, HSF2, DPH3, CPSF7, CTD-2224J9.4, FTLP5, MRPL39, RPS6, CTD-2666L21.3, SCUBE3, RPL12P27, AIP, KIAA1143, ZNF140, PRAMEF17, YJU2B, EEF1B2P2, RP13-33H18.1, ARR3, HARS2, FBXO30,
CNTNAP4, SIRT4, SACS, LHFPL4, BMS1P9, ZBTB11, PAPPA, ZNF283, CTD-2510F5.6, EMC9, SDR42E2, ZNHIT6, RPRD1A, OXTR, RPL5P3, C19orf81, RP11-162G10.1, CCDC126, RP11-448G4.2, EXOC5, AGXT, GALNT4, ADAM19, TBCK, ELOVL4,
CSGALNACT1, SEMA3C, AC141586.5, PCLO, RPL7AP11, PAAF1, AKR7L, CHRM2, RPS6KB1, CYFIP2, RP11-435I10.4, SAMD14, CLK1, FREM2, AC091492.2, RP11-153I24.5, ARHGAP18, NUBPL, GNG2, DPP4, ITGB1BP1, CHKA, PIRT, SMAP2, SPDYE12,
UNC13C, IQGAP2, REEP2, ZNF197, CLTCL1, TSNAX-DISC1, RP5-1107A17.2, ZW10, TIGD1, NYAP2, CALHM2, SMPX, HCN3, ETV2, RP1-40G4P.1, CSRNP2, MET, MMUT, RNF39, KCNG4, PRKCE, LSM3P5, KDM4D, HS3ST5, TUBB8P7,
ZCCHC12, VAT1L, CTB-102L5.4, TSPAN4, RP11-176H8.1, ZNF257, NDUFA5, MAML3, NCOR1, ATP1A3, CHODL, PRH1-PRR4, LYST, C18orf32, DND1, TASOR, FAR2P3, TMC3, RP3-520B18.1, SMG8, FRG1CP, NPW, SPRED1, ARL9, RPS23P9
